Organism: Homo sapiens
Source: DisGeNET, all sources
Class: Disease or Syndrome

Score 0.3 or more (6):
IFNG IL10 IL17A CTLA4 MTHFR UGT2B17

Score 0.1 to 0.3 (22):
FASLG, JAK3, HSPA1A, HSPA1B, HSPA8, CD34, CSF3, ATN1, GEM, HLA-A, HLA-C, HLA-DPB1, IL2, IL2RA, IL6, ISG20, KIR3DL1, SCT, TNF, CABIN1, FOXP3, NOD2

Score below 0.1, mostly text-mined (419):
CCR5, IL1B, IL22, HLA-DRB1, PECAM1, NT5C1A, IL4, TRBV20OR9-2, CD274, IL1A, JAK2, THBD, CDR3, RBM45, ABO, CD19, CD28, CSF2, JAK1, TGFB1, TNFRSF1B, CD52, FLT3, GZMB, HLA-B,
IL15, KIR2DS1, MYD88, REG3A, PDCD1, STAT3, VDR, ICOS, IL33, NLRP3, ARR3, CASR, CD80, CCR7, CXADR, CXCR3, HSPA1L, IFNA1, IFNA13, IL7, IL9, IL18, KIR3DL2, NCAM1, P2RX7,
PRKAR1A, PTPRC, RAG2, SPG7, TLR5, TP53, TNFSF15, NR1I3, TRIM13, HPSE, ARHGAP45, IL21, DBA2, CXADRP1, LINC02605, ANGPT2, APC, BCL2, BCL2A1, C5AR1, CD3E, MS4A1, CHM, LTB4R, CRP,
EZH2, FGF7, GJB2, NR3C1, GSTT1, HLA-DPA1, HLA-DRB3, HLA-E, HLA-G, HSPA4, IL1RN, IL2RG, IL7R, IL10RB, IL13, IDO1, KIR2DL3, KIR2DS3, MCL1, MTX1, P2RX5, SERPINA1, PLAAT4, CCL2, CCL5,
CCL8, SPP1, STAT1, AURKA, SYK, MAP3K7, TLR4, TNFRSF1A, TP63, TNFRSF25, TNFSF14, IL18R1, NOG, EBI3, TNFSF13B, RIGI, IL23A, KRT20, AP5M1, MAVS, XYLT2, ROBO3, TSSK1B, IL23R, MIR100,
MIR146A, ABL1, ACACA, ALDH1A1, ALOX5, ANGPT1, XIAP, AREG, ARG1, BAG1, BCHE, TNFRSF17, OPN1SW, BTK, TSPO, C3, C5, VPS51, CAMP, CAV1, SERPINH1, CD1A, CD1D, CD247, CD4,
CD6, CD14, CD27, CD86, CD33, ENTPD1, CD40, CD40LG, CD47, CD70, CDK5, CHI3L1, CHRM3, CCR4, MAPK14, CSF1R, CTAG1B, CTSE, CTSH, CYP3A4, CYP26A1, DHX15, DECR1, DNMT1, HBEGF,
DUSP6, TYMP, EGFR, ELANE, EMD, EPO, ESR1, F2R, F2RL2, FANCD2, FCGR3A, FCGR3B, FLG, MLANA, FN1, FOSL2, MTOR, NR5A2, FUT1, FUT2, GAS6, GATA3, GCY, FFAR2, GSTA1,
GSTM1, GZMA, CFHR1, HLA-DOA, HLA-DQB1, HMGB1, HP, HSP90AA1, ICAM1, IFN1@, IFNAR1, IGF1R, IL1R1, IL3RA, IL5, IL6R, IL6ST, CXCL8, TNFRSF9, INPP5D, ITGA2, ITGAM, ITGAX, ITGB2, ITGB7,
ITIH4, ITK, IVL, KCNJ5, KIR2DL2, KIR2DS5, KLRC1, KLRC2, KLRD1, KRT15, LAMC2, RPSA, LBR, LCN2, LY9, SMAD3, MBL2, MCAM, MGMT, MIP, KMT2A, MMP12, MPO, MSD, MT-CO2,
MYH9, MYLK, NDUFS3, GNE, PNP, NPM1, NT5E, OPRM1, P2RY2, PAX6, PC, PI3, PIK3CD, PLK1, PPARG, PRKCQ, MAPK1, PROC, PSMD7, PTAFR, PTGS2, RARB, REG1A, RELA, RNASE3,
RPE65, RPL17, S100A7, S100A8, S100A9, SAFB, CCL24, CXCL5, SELL, SLAMF1, SNCA, SOAT1, SPN, SPRR1B, SRY, ST2, STAT5A, STAT5B, STAT6, STK11, SYT1, TERC, TFF3, TLR2, TP73,
NR2C2, HSP90B1, TRPC4, TWIST1, TNFSF4, TXN, TYMS, UVRAG, VCAM1, VEGFA, VIM, XBP1, ZNF14, D6S207E, MADCAM1, KDM5D, AOC3, DDX3Y, VAMP8, TNFSF10, TNFRSF14, ALDH1A2, CLDN2, EBAG9, ARHGEF2,
MSC, PTGES, CIRSR, SPATA2, RBM19, LRPPRC, NAMPT, RABEPK, RTN3, LANCL1, IKZF1, TLR6, NOD1, KAT5, BATF, GNLY, MASP2, CCR9, CD300C, CFHR3, EBNA1BP2, CKAP4, LILRB4, PIM2, KLRK1,
MLC1, SIRT3, SIRT1, SMUG1, CLDN15, BAMBI, ATP2C1, B3GAT1, DLL1, TRDV1, LINC00328, TNFRSF12A, SUFU, IL17D, S1PR5, FXYD5, DLL4, TRPM7, BANK1, MBD5, IL26, MYDGF, BTNL2, PARD3, DIABLO,
NLN, MYO1G, ADGRL4, GORASP1, MARCHF7, WNK1, VTCN1, ZNF419, METTL8, PPP1R2C, CD276, ITFG1, TLR10, ARHGAP24, ATG10, DOT1L, HAVCR2, ORAI1, TSLP, OPN4, GLCCI1, MTFMT, NLRP6, TIGIT, CTAG1A,
IL27, CERS6, TIPRL, IFNL2, PPP1R42, ARMH1, RTL1, MIR155, MIR214, MIR30A, MIR326, PLF, MIR146B, KIR2DS2, MICA, RPL17-C18orf32, P2RX5-TAX1BP3, MTCO2P12, H3P28

Disease: Graft-vs-Host Disease
UMLS: C0018133
